Absent smooth pursuit
Homo sapiens, Human Phenotype Ontology gene annotations

A complete lack of the ability to track objects with the ocular smooth pursuit system, a class of rather slow eye movements that minimizes retinal target motion.

Identifier: HP:0007179
Parent terms: is a Impaired smooth pursuit

Genes with this phenotype in their diseases (4):
- DPM2 (dolichyl-phosphate mannosyltransferase subunit 2, regulatory): Congenital muscular dystrophy with intellectual disability and severe epilepsy (ORPHA:329178, frequent)
- TBCD (tubulin folding cofactor D): Early-onset progressive diffuse brain atrophy-microcephaly-muscle weakness-optic atrophy syndrome (ORPHA:496641, frequent); early-onset progressive diffuse brain atrophy-microcephaly-muscle weakness-optic atrophy syndrome (OMIM:617193, 8/8)
- FGF14 (fibroblast growth factor 14): spinocerebellar ataxia 27A (OMIM:193003)
- RARS1 (arginyl-tRNA synthetase 1): leukodystrophy, hypomyelinating, 9 (OMIM:616140, 1/4); RARS-related autosomal recessive hypomyelinating leukodystrophy (ORPHA:438114, occasional)
